intermediate stratum of r9Tr
Mus musculus (genes given as human orthologs), Harmonizome dataset Allen Brain Atlas Adult Mouse Brain Tissue Gene Expression Profiles

Set type: tissue
Association: gene-tissue associations by differential expression of gene across tissues
Measurement: gene expression by in situ hybridization

High expression (733):
DYNLT2B, RGSL1, SLC6A16, SH2D4A, FOXD2, MMRN2, CD46, TECR, PBRM1, ADCY10, SMARCA2, MBL2, PNCK, GPX5, RNF168, ANO4, FBXO27, TYMS, OR51I2, LSP1, LCN10, PHKG1, CBY2, EPPK1, PIGT,
MPP1, F11, STIL, PIGB, ZNF707, ZBTB7C, TBC1D5, NT5DC1, ANGPTL6, PIGX, ANKRD60, GFUS, DCP2, ING1, NOD1, ATG14, THOC7, XKR9, TLR5, SCARB1, NYNRIN, METTL24, SLC4A8, HOXC6, DCAF15,
SMU1, STAB2, HMGXB3, PDZK1, NKIRAS2, MEN1, CDCA4, PAK4, LOC101928991, LZIC, IHH, ANGPTL2, PAX7, GNE, SLC11A2, FKTN, MSH2, LIG1, YWHAZ, GHSR, UNCX, MTDH, AIMP1, IMP3, KDM5D,
SHROOM2, PGP, CMTM2, PKD1L3, NMRAL1, ZNHIT1, GHRH, ADAMDEC1, EPHB2, RAB32, LRRN4, BICDL1, LSM1, ZNF326, NME2, GALNT12, HAO1, ZNF654, ASIC5, TPRKB, ARID3A, MRM3, CHRNB1, PLXNB3, KRT73,
GLB1L3, STAT2, SRPRB, CLN8, RBIS, PIGZ, IL21R, ZBTB1, NUDT15, FLT1, EIF5, CNDP2, SIT1, ARAP3, TCEA3, LY6G6C, BBS2, GLT1D1, CCDC174, TAAR9, MRPL19, DIPK1A, MYLK4, TTI2, PRKD1,
GPR157, ATIC, ACBD3, RRM1, FADS3, GJA3, VSX2, CDKL4, SZT2, DOP1B, PTRHD1, SAT2, ADAM32, LY75, PAPLN, SLC5A6, ZMPSTE24, AANAT, WNT2B, EIF3D, SLC25A10, EME1, KAT2B, PRKAR2A, PIKFYVE,
HELT, KCNA7, ARPC1B, SCAMP3, TRIM72, SYMPK, MRPS6, FUCA2, LLGL1, TEFM, KMT2B, TMEM267, C1QL4, VWC2L, RGS10, CIDEC, UBE2R2, LATS1, CRPPA, HMGCLL1, PRELID3A, MREG, ACAD9, UNC93A, FUT1,
WNT4, PRRX2, BAG2, SMIM20, LMAN2, ZNF519, BHMT2, BRICD5, CRISPLD2, RBP2, ARHGEF10, ZBTB40, BBC3, WDR89, KCNA10, TYW2, DNMT3A, KBTBD3, PAPSS1, ADAMTS14, ZNRF2, E4F1, ASB6, NXNL2, MTF1,
PPM1K, SLC15A5, ZBTB7A, NIPA2, DTD1, ECM1, CCDC102A, BABAM2, ZNF24, ASTE1, LRRC3C, EPHX3, CTH, FOLR2, MYO1G, NFAM1, ADAM9, VEPH1, USP5, TBXT, SLC27A2, STK31, MSGN1, RSAD2, ASB5,
TRPV6, COQ3, FASTKD1, RARA, STOX1, OLFM4, SLX4, HOXB5, NUBP1, NAA10, RBMS1, ZFP1, PYGO2, LOC100132146, OSTC, RPAP1, ZFP2, RTL8C, SDR16C5, KLF1, CYSLTR1, AAMDC, LVRN, PIK3CG, MRPL10,
CYP26B1, FBXO46, AQP9, TCERG1L, SYNRG, DCUN1D3, C12orf60, DMXL1, TULP4, TAOK3, EIF4B, ITGB1BP2, NAIF1, RASSF5, URB2, VDAC3, NR1D1, GARIN2, MOSPD3, HOXC4, CDCP2, FANCA, PALB2, ARL8A, IL21,
MVD, PIGG, CAPN5, SLC34A2, HOXB6, MRE11, DHDDS, UBD, PTGR1, VPS41, XPO5, LEPROTL1, LIPE, STBD1, HS3ST1, MTOR, PCSK7, GPR155, DEPDC7, KCNS3, HOXB2, TRMT1L, VIP, KCNJ1, STARD9,
PRAM1, GPR150, TIGD4, PAX9, DHX37, SNX19, PDCD11, CSDE1, DDX60, CHRNE, KARS1, DDIT4, BUB1B, ASB11, NCKIPSD, KAZALD1, FAM111A, TAF1B, TK1, METTL15, GPER1, FGF20, RND1, CCDC121, CMPK2,
ANKRD61, TCEANC2, GGN, TFEC, SIGLEC9, HJURP, PGAP3, NDUFB10, FARSB, ATP9B, CR1L, PPP2R3C, WEE2, ZNHIT2, R3HDML, SPDL1, FOXO4, GLB1L, ARL4C, CCT6A, RABGAP1, MATN3, TUBB4A, ZNF502, SLC34A1,
LOC100505478, RD3, EPM2A, TFRC, LRRIQ4, MDGA1, MSX2, TM2D1, OR51S1, NEUROG3, HMGA1, MAP4K5, PAM16, ATP5MC1, MIMS1, ART5, IL33, HOXC11, CENPI, TMEM139, ZNF559-ZNF177, NRF1, CLTB, NOD2, TMCO5A,
SPIN4, NAPEPLD, G0S2, PFKFB3, LIMK2, NSUN5, RAB7B, SPDYA, CCDC47, RASEF, CNTNAP1, P2RX3, DYTN, KANK1, DOK7, SCFD1, COPG2, CCR2, SLC39A6, GFI1, E2F6, TBC1D15, STIP1, NCOA7, CAPN3,
THTPA, ZNF618, CLTA, CCDC68, AZIN2, PPP1CB, DOK4, GSDMD, TMEM252, CRLF2, TXLNG, CD22, HS6ST1, ARHGEF12, TCP11L1, NEURL1B, PARD6A, PLEKHN1, SDR39U1, AGAP3, TRAF2, GTF3C6, BATF2, TGM6, ASGR1,
TIRAP, NAT1, C1orf52, NLRP10, ASAH1, INA, EXOSC1, EML1, PSMF1, DRC7, USP31, SLC25A25, C4orf50, ANKRD28, LCOR, SCAND1, BCL6B, ADGRE1, PRLHR, H3C8, OR13G1, OAS3, SLBP, CCKAR, LMLN,
CDC42BPB, ZBTB21, AEN, SRPK3, UBXN7, DHX38, TAT, TMEM62, OPN4, UBE2N, EAF1, HNF1B, ATP6V0A1, MIDEAS, MRPL20, SLC35B4, TMEM65, RWDD3, ABCF1, BMP2K, VWA2, ATXN1, PNKD, FGL1, BPNT1,
PRR18, STXBP1, AKAP7, ENAH, GNAT3, VPS35L, HLX, CLCA4, XPNPEP2, ABCC2, TBX15, DCUN1D4, SMG6, ITGA10, TMEM25, PSMD11, NCDN, KMT5A, CEP164, MYC, LYZL6, MCC, MYB, SPATA9, PTPRT,
TSPO, HABP4, ZW10, CDC5L, ARF5, KIF26B, CPN2, OR6B1, CRYGB, CHPF, YLPM1, HIKESHI, TBX20, EPHA3, ARMCX5, PLA2G4D, ERMARD, GSTM3, NFE2L2, NUAK2, HELB, RYR2, TIMM23, BLMH, PXN,
XKR8, MEOX1, NEURL4, EIF3F, COMMD9, GLIS2, CLHC1, WDR5B, HCK, POLR2M, ARHGEF40, MPZ, TCIRG1, STAT3, RTN2, KIAA2013, SNX3, SMG8, PRSS42P, FAM217A, SSTR3, PSMA7, TMEM231, ELOVL6, ZNF142,
EFNA3, CCDC83, TEAD1, PCDHGB1, TNFSF14, REPS1, ITGAX, RPL13A, TYR, QTRT2, BPIFA3, HOXB3, GPBP1L1, HOXA2, UBLCP1, ESF1, PMS1, PTGDR2, FREM2, DENR, MAGEA10, RND2, STPG3, CDKN2D, VPS4A,
ATP4A, KLHL24, RASSF4, ELMOD2, ANKRD12, GK5, PIGQ, SYCP3, HOXC5, SLC2A3, SH3BGRL, GEMIN5, TSC22D4, TGFBR2, BMAL1, RWDD2A, MAEL, PSTPIP2, SLC38A2, FAM168B, GADD45GIP1, CLINT1, CYP4F8, MOCS2, LEPROT,
LRRC27, HLA-A, BMPR2, MRPS7, TXN, CD48, RNASEH2B, CBY3, PSMC6, GIMAP8, PLK1, FLOT2, MCUB, USP8, CORO6, PPHLN1, NKIRAS1, COPA, EEF1E1, UBL3, HYCC2, TPD52L2, NKRF, UBQLN2, PRSS21,
FKBP2, RHOV, POGLUT1, MAP3K4, PREB, ARL6IP6, PI4K2B, ALS2CL, MOS, SELENOO, FBXO31, PAX4, BIN1, ATP2C2, KAT5, SERPINA3, TFDP2, CYP2R1, PAX8, ST8SIA4, TNFRSF12A, MRPS22, PNPLA6, NOXRED1, DYNC1I1,
MRPL58, GUCY1A2, PINX1, CERS3, GOLT1B, LHX4, WDR70, ZFP3, EFEMP2, PTPRM, SLFN5, WFIKKN1, BRAT1, POC5, CLRN1, PEX14, RIN2, NCS1, MYPOP, ITPR2, GFOD2, IDO1, LMX1A, LOC100130301, BMPR1B,
DNAI7, BBOX1, POFUT4, TRIOBP, ADCY3, ATP23, TRPM2, C2, FAM199X, TMEM39A, TRMT10A, C2CD4A, TMEM114, NFX1, PLK3, MAP2, CTF1, GPR152, VRTN, RPRD2, VPS29, MAFG, RRM2, SMIM23, C1QTNF5,
OPHN1, MINAR1, SYNCRIP, SEMA4A, LGI3, CYP2F1, KATNIP, ZMAT1, TRPM5, GSDME, DNAJC9, CAMSAP3, HAS3, PCYT1B, ATAD2B, ZBTB18, SPTLC2, DRG1, SLC22A15, FAM90A1, PHOX2A, TXNRD3, FBXW2, VSNL1, NEB,
RANBP10, LRRCC1, PIGK, CNTN2, SLC6A14, BEX3, PRKDC, MLLT11

Low expression (658):
ST18, WIPF1, CD53, ANKRD23, ENOX1, CYBB, SERPINA1, DNAJC4, MCRIP1, CCNG1, EEF1G, SLC25A42, SUCO, SLC38A10, KMT5B, LXN, LECT2, ECT2, NME7, CLCA1, PRKRIP1, NPEPPS, C1orf54, TAFA3, VPS52,
ALAS1, ITM2B, AGXT, MAMDC2, PAPSS2, ATAD1, MIS12, OR52I2, FIRRM, STAT6, OTUD4, TOMM6, CLPS, SULF2, RPL11, EMSY, RCN3, SPMAP1, SAMD5, NEDD8, SPATA2, SYTL4, DOLPP1, CDCA3, AUP1,
OXCT1, NAGPA, VMAC, KANSL1, F3, NADSYN1, SNRNP25, FBLIM1, FMO1, LIPN, SNRNP35, RTL6, FAM180A, ZFPM2, NEURL3, CNOT6L, ABRAXAS1, NDUFS4, MEGF6, EGFL7, PLEKHG6, APOLD1, ZNF346, MAU2, DGKG,
COL22A1, ESYT2, WBP4, ASPH, RNF24, HSD17B10, METTL8, SRPX2, PARVG, WFIKKN2, FLAD1, SPCS1, CES4A, ELMO2, API5, SSR3, FKBP1A, CABP5, INMT, LIMA1, KLF15, SDCCAG8, CHCHD6, CCNJ, LBH,
UBE2H, ZDHHC23, TRAFD1, LPO, COQ8A, UBE2T, ILK, ALDH6A1, TMED7, LLGL2, VPS45, TRAM1, ZNF334, ZC3H10, MTERF4, MAST3, LZTR1, RNASE1, LARGE2, MADD, APIP, SECISBP2L, TMEM154, DARS2, TXNDC2,
CUL2, CASP7, ATG13, DLGAP4, IFT38, SELL, IVNS1ABP, R3HDM2, ANAPC16, PCOLCE, DCTPP1, APH1B, SAYSD1, MED29, SLC30A8, PXDN, PDX1, ACAD8, MAF1, MTFR1L, TP53RK, RPL22, HACL2, CD79A, PSMD3,
LYSMD4, NAB1, DHRS7B, ARAF, ZNF296, LRRC3B, SLC26A11, ACADVL, MCFD2, KCNU1, RIN1, NDUFAF3, MMADHC, RHOBTB2, FAP, LRWD1, PAPOLG, EPCAM, PKM, RAG2, COMMD3, CUL7, MLF2, SUZ12, SEC63,
TMEM200A, MRPL27, TSNAX, ADNP2, CHAC2, ZNF644, CTNND1, TMCO6, YJU2, NIPAL2, SAXO5, WLS, SENP3, PLOD2, ZIC2, NEIL3, RLN1, MICOS13, RARS2, PES1, RILPL2, FCGR2B, SENP6, WDR83, DCAF13,
ZBTB11, DVL1, MACROH2A1, NARS2, ELAPOR1, ZNF565, RSBN1, TMEM132A, CA13, TAOK1, ETF1, GFOD1, NOX4, REEP3, CSTF3, TBC1D13, ZNF280D, USP24, DLG5, GAPVD1, PIGN, MTMR10, LACC1, TRPT1, FERMT1,
ZBTB22, PEX7, C7orf25, SPATS2, TEX13A, EXOSC7, FBXW5, NXPH3, EXOC3, LRRK2, PCDHGC3, SRSF6, SHTN1, APPL2, INTS4, DCLRE1A, NUDC, IL9R, EPM2AIP1, LSR, FOXH1, CA4, CFB, DNAH5, POP1,
MATN4, IGFBP5, ARIH2, BBS9, ADAMTSL1, TEX38, CILK1, RCBTB1, INPP1, RGS7BP, DGKA, TMBIM6, PTPDC1, B3GAT1, EPB41L2, ZNF397, INHA, SDK2, ARFGAP3, KDM5B, SBDS, TTYH1, SELENOW, CDC42EP1, NUCKS1,
UBL7, ALDH18A1, EXOSC10, SLC16A13, ADAM29, NCBP3, GAST, KDM3A, TMEM17, VPS26A, SACK1C, DCAF12, VCF1, OSBPL3, ABHD16B, SACK1G, LTV1, ZHX2, VTI1B, FILIP1, NOL4L, LRRC42, NAGA, SPAM1, SAPCD2,
PLEKHA4, C17orf58, GPR33, RPE, GPX8, SNX24, AMZ2, TBC1D20, RBPMS, SCNN1A, SLC6A19, CDK17, SLC22A3, RIPK2, GAL3ST2, UBE2A, FERMT2, MYLIP, ZNF551, MED25, NCK2, MAPK4, KRT79, TNPO2, MMRN1,
PPRC1, SH3RF2, P3H3, TRIM17, MRPS16, SLC38A5, RPGR, SFSWAP, PMM2, HOOK2, JPH2, FLCN, SHANK2, IRX4, CNOT10, SNAI1, ARHGEF5, NLGN3, TMEM119, MYCBPAP, DNAI4, MYADML2, ADIPOQ, CPS1, HNRNPLL,
CALHM2, EXT2, RIPOR2, EFCAB5, ATF7IP2, COL1A1, GKN1, SND1, TEX56P, PRR3, TUBGCP5, PTPRN2, CTSC, FAM20B, NECAP2, AGFG1, MTIF2, HNRNPU, TMEM222, SLC39A1, RPL13, PACSIN1, ARID4A, ARHGEF6, MRPS17,
ALDH3A2, ZFAND6, CASQ2, RNH1, DAZAP2, POMGNT1, PUM2, HCFC2, ZFP42, ST6GAL2, PALM, SIKE1, TTC8, IL1RAP, SKIC8, CES3, LRPAP1, TRIM55, GABRA1, RAC1, SYBU, RPAIN, DNAJC5B, IRF5, RPS15,
TRIB2, SPINDOC, CREG1, GRK3, TOM1, IL2RA, EDN2, HNRNPDL, SOX18, SLC25A35, CLDN10, GRID2, UCP2, UQCRC2, RHBDL1, PLCL2, ASPSCR1, TACC3, NCOA3, SETD3, LEMD2, BROX, PSD2, PYGO1, KRAS,
IL34, AZGP1, VPS8, BIRC7, FREM1, SDHC, MEP1A, ANPEP, SLC66A2, FCGR2A, RNF185, CDIPT, ARHGAP45, KIAA1191, SYDE2, WDR26, MAD2L1BP, SETDB1, DENND1A, H2BC17, DDO, OR4D6, PHPT1, PLPP5, CHD3,
MRPL36, GGA1, GRIN2B, SNX15, BCO1, GCA, QSOX2, MIMS2, IK, MMP12, DDX24, TCP11L2, OAF, SUMO2, ZFP36L1, TMEM245, GNL2, P4HA1, NECTIN2, JADE2, KLHL28, MND1, SETX, CHAF1A, ATP6V1F,
NONO, LURAP1, PIK3R6, SULT1C2, MYOD1, GNPAT, SYNGR1, EFCAB9, MDFI, ZNF280B, CTDSP2, PHF23, SKA2, IRF4, KATNAL1, CCDC125, NXT1, IGF2BP1, KCTD17, PBX2, MESP1, ZNF467, TNFRSF17, BNIP2, PPP1R11,
STK32C, UBP1, CTSA, MTG2, ATF7IP, RPRM, PRR14, ZNF717, PCMTD2, MLLT3, UGT2B7, LACTB2, F2RL1, ACBD7, SNRNP70, CCNB1, ZNF354C, TMEM164, CCL25, TERT, CIMAP1C, DERL2, TBL1XR1, COTL1, BTBD6,
TWF2, PCDHGA3, PARP6, TMEM82, ITGBL1, APOB, ADH1C, RNF141, UHRF1, PRDX6, RIC1, DDX41, TPD52, LANCL3, DDB2, ANO1, ZNF365, DHX16, SUSD1, MPG, CYP3A5, CDC23, UBQLNL, CNOT9, CYP4F12,
CCL22, BLK, LRRC24, ARSK, GLI1, PCDHGA6, OBP2B, SCARF1, GLB1L2, PRPS2, THAP7, CLP1, NDEL1, ELL, TNNT1, DDAH1, UBE4A, RDH5, AHR, ANKRD42, PDE5A, BCL2L2, OPLAH, TRIP11, LYRM2,
CHCHD5, CBY1, CCDC28A, SNX6, ITGAV, RNF8, SENP2, EBP, VPS37D, PUS7L, LRP1, AP3M2, FEM1B, NIM1K, SLC7A7, NR2F1, SLC15A2, B3GNT3, STK4, AIRIM, NLRP5, C2CD4C, HECA, CSNK2A1, ESAM,
TDP1, SLC4A1, CD300E, MLST8, PPIL4, CDK5, IGFBP4, PSMG3, REL, CDC42EP2, STXBP4, CDK5R2, GYPC, ROM1, FBXO45, NUPR1, RP1L1, KAT2A, STUM, ZNF91, DYNC1LI1, RNPC3, DCTN5, FRMPD4, ARL13A,
TMEM71, BAP1, SLC16A2, YME1L1, IER3IP1, PTK2, MYO9A, FERRY3, MPPED2, CCDC60, BTNL2, RAD18, DZIP3, DGKD, HSD17B4, TDRD5, MTARC1, ARHGEF26, RARG, GNB1, GFPT2, RAB5C, PCBP4, PRPF6, CRY1,
UPB1, HGFAC, SORCS3, PLA2G2F, ZNF473, ZMYND11, TKTL1, SPRED1
